Organism: Gallus gallus
Source: Gene Ontology annotations
Aspect: molecular function
Evidence codes: IBA biological aspect of ancestor; IEA electronic annotation

Genes annotated directly (2):
- HSD17B10 (hydroxysteroid (17-beta) dehydrogenase 10): enables, IEA
- LOC121106449 (dehydrogenase/reductase SDR family member 9-like): enables, IBA; IEA

GO term: androstan-3-alpha,17-beta-diol dehydrogenase (NAD+) activity
Catalysis of the reaction: NAD+ + androstan-3-alpha,17-beta-diol = 17-beta-hydroxyandrostan-3-one + NADH + H+.
Identifier: GO:0047044
Parent terms: is a steroid dehydrogenase activity, acting on the CH-OH group of donors, NAD or NADP as acceptor
